Organism: Homo sapiens
Source: miEAA, miRPathDB GO Biological process mature

microRNAs (2):
hsa-miR-630, hsa-miR-638

microRNA set: peptidyl-serine dephosphorylation
